Set: PMC2738707__F1
Species: Homo sapiens
Database: Harmonizome dataset PFOCR Pathway Figure Associations 2023
Description: Regulatory pathways in hepcidin expression (Pathway Figure Optical Character Recognition, )
Study: PMC2738707
Link: https://pfocr.wikipathways.org/figures/PMC2738707__F1.html
Set type: pathway

Genes (8):
- EBP (EBP cholestenol delta-isomerase)
- HAMP (hepcidin antimicrobial peptide)
- IL6R (interleukin 6 receptor)
- SMAD4 (SMAD family member 4)
- STAT3 (signal transducer and activator of transcription 3)
- TMPRSS6 (transmembrane serine protease 6)
- USF1 (upstream transcription factor 1)
- USF2 (upstream transcription factor 2, c-fos interacting)
